Gene set: Migraine Without Aura
Species: Homo sapiens
Database: Enrichr library PhenGenI Association 2021
Set type: genes mapped to variants associated with a trait
Resource: https://www.ncbi.nlm.nih.gov/gap/phegeni

Genes (11):
ASTN2 FGF23 FGF6 FHL5 HPSE2 LRP1 MSL3B NGF PHACTR1 TRPM8 TSPAN2
